Organism: Homo sapiens
Source: Enrichr library PFOCR Pathways 2023
Set type: genes read from a pathway figure of a published paper
Resource: https://pfocr.wikipathways.org/

Genes (10):
- ADIPOQ (adiponectin, C1Q and collagen domain containing)
- ALB (albumin)
- CXCL8 (C-X-C motif chemokine ligand 8)
- EGFR (epidermal growth factor receptor)
- INS (insulin)
- INS2
- MUC5AC (mucin 5AC, oligomeric mucus/gel-forming)
- PTGS2 (prostaglandin-endoperoxide synthase 2)
- TP53 (tumor protein p53)
- VEGFA (vascular endothelial growth factor A)

Gene list: PMC7881399 F5
Study: PMC7881399
